Organism: Mus musculus (genes given as human orthologs)
Source: Harmonizome dataset MPO Gene-Phenotype Associations
Set type: phenotype
Association: gene-phenotype associations from phenotyping studies of knockout mice
Measurement: association by various assays depending on phenotype

Genes (7):
ABCA5 NKX2-1 PAX3 FGF10 FGFR2 FOXE1 PAX8

Gene list: absent thyroid gland
lack of the endocrine gland that is normally located in the front and to the sides of the upper part of the trachea and which secretes thyroid hormone and calcitonin (Mammalian Phenotype Ontology, MP_0005314)
Link: http://www.informatics.jax.org/searches/Phat.cgi?id=MP:0005314
